# daxx

Organism: Homo sapiens
Source: Harmonizome dataset GeneRIF Biological Term Annotations
Set type: biological term
Association: gene-biological term associations from literature-supported statements describing functions of genes
Measurement: association by literature curation

death-domain associated protein. This gene encodes a multifunctional protein that resides in multiple locations in the nucleus and in the cytoplasm. It interacts with a wide variety of proteins, such as apoptosis antigen Fas, centromere protein C, and transcription factor erythroblastosis virus E26 oncogene homolog 1. In the nucleus, the encoded protein functions as a potent transcription repressor that binds to sumoylated transcription factors. Its repression can be relieved by the sequestration of this protein into promyelocytic leukemia nuclear bodies or nucleoli. This protein also associates with centromeres in G2 phase. In the cytoplasm, the encoded protein may function to regulate apoptosis. The subcellular localization and function of this protein are modulated by post-translational modifications, including sumoylation, phosphorylation and polyubiquitination. Alternative splicing results in multiple transcript variants. [provided by RefSeq, Nov 2008] (NCBI Entrez Gene Database, 1616)

Genes (50):
- CREBBP (CREB binding lysine acetyltransferase)
- USP7 (ubiquitin specific peptidase 7)
- SLC9A1 (solute carrier family 9 member A1)
- MAP3K5 (mitogen-activated protein kinase kinase kinase 5)
- H3-3A (H3.3 histone A)
- MDM2 (MDM2 proto-oncogene)
- UBE2I (ubiquitin conjugating enzyme E2 I)
- ERG (ETS transcription factor ERG)
- DEK (DEK proto-oncogene)
- SPOP (speckle type BTB/POZ protein)
- TCF7L2 (transcription factor 7 like 2)
- CUL3 (cullin 3)
- TSG101 (tumor susceptibility 101)
- TNFRSF9 (TNF receptor superfamily member 9)
- SMAD4 (SMAD family member 4)
- SLC2A4 (solute carrier family 2 member 4)
- PAWR (pro-apoptotic WT1 regulator)
- H3-3B (H3.3 histone B)
- CCL5 (C-C motif chemokine ligand 5)
- FTH1 (ferritin heavy chain 1)
- TP53 (tumor protein p53)
- RB1 (RB transcriptional corepressor 1)
- KPNA4 (karyopherin subunit alpha 4)
- HDAC1 (histone deacetylase 1)
- PIAS1 (protein inhibitor of activated STAT 1)
- FAS (Fas cell surface death receptor)
- PAX5 (paired box 5)
- CTNNB1 (catenin beta 1)
- RELA (RELA proto-oncogene, NF-kB subunit)
- CYP11A1 (cytochrome P450 family 11 subfamily A member 1)
- PIN1 (peptidylprolyl cis/trans isomerase, NIMA-interacting 1)
- CREB1 (cAMP responsive element binding protein 1)
- RASSF1 (Ras association domain family member 1)
- CFLAR (CASP8 and FADD like apoptosis regulator)
- TGFB1 (transforming growth factor beta 1)
- DAPK3 (death associated protein kinase 3)
- PARK7 (Parkinsonism associated deglycase)
- HDAC2 (histone deacetylase 2)
- MEN1 (menin 1)
- STAT3 (signal transducer and activator of transcription 3)
- CEBPB (CCAAT enhancer binding protein beta)
- MIR21 (microRNA 21)
- ATRX (ATRX chromatin remodeler)
- PML (PML nuclear body scaffold)
- CENPA (centromere protein A)
- SUMO1 (small ubiquitin like modifier 1)
- SP100 (SP100 nuclear body protein)
- EIF4B (eukaryotic translation initiation factor 4B)
- AIRE (autoimmune regulator)
- DAXX (death domain associated protein)
